# biotin transmembrane transporter activity

Organism: Schizosaccharomyces pombe
Source: Gene Ontology annotations
Aspect: molecular function
Evidence codes: IBA biological aspect of ancestor; IGI genetic interaction; IMP mutant phenotype

Enables the transfer of biotin from one side of a membrane to the other. Biotin is cis-tetrahydro-2-oxothieno(3,4-d)imidazoline-4-valeric acid; the (+) enantiomer is very widely distributed in cells and serves as a carrier in a number of enzymatic beta-carboxylation reactions.

Genes annotated directly (1):
- vht1 (plasma membrane vitamin H transmembrane transporter Vht1): enables, IMP PMID:12557275; IBA

Shown not to apply (1):
- SPOM_SPAC1B3.15C (vitamin H transporter): enables, IGI with SGD:S000003297 PMID:12557275

Identifier: GO:0015225
Parent terms: is a monocarboxylic acid transmembrane transporter activity; is a vitamin transmembrane transporter activity; is a sulfur compound transmembrane transporter activity
